Organism: Mus musculus
Source: miEAA, miRTarBase mature

microRNAs (30):
- mmu-let-7b-5p
- mmu-miR-103-3p
- mmu-miR-107-3p
- mmu-miR-10a-5p
- mmu-miR-10b-5p
- mmu-miR-125a-5p
- mmu-miR-125b-5p
- mmu-miR-139-3p
- mmu-miR-1906
- mmu-miR-1b-5p
- mmu-miR-297b-3p
- mmu-miR-30e-5p
- mmu-miR-351-5p
- mmu-miR-452-3p
- mmu-miR-466a-3p
- mmu-miR-466b-3p
- mmu-miR-466c-3p
- mmu-miR-466d-3p
- mmu-miR-466e-3p
- mmu-miR-466f-3p
- mmu-miR-466m-3p
- mmu-miR-466n-3p
- mmu-miR-466o-3p
- mmu-miR-466p-3p
- mmu-miR-467g
- mmu-miR-5101
- mmu-miR-5114
- mmu-miR-669f-3p
- mmu-miR-669m-3p
- mmu-miR-677-5p

microRNA set: Mtf1
